Organism: Caenorhabditis elegans
Source: WormEnrichr library Phenotypes WormBase 2018
Set type: genes associated with a phenotype

Genes (10):
21ur-8828, 21ur-15611, ist-1, clec-17, glf-1, cav-2, clec-86, clec-60, alh-10, thn-2

Gene list: tail swelling WBPhenotype:0000338
